# SW954

Organism: Homo sapiens
Source: Harmonizome dataset COSMIC Cell Line Gene Mutation Profiles
Set type: cell line
Association: gene-cell line associations by mutation of gene in cell line
Measurement: gene mutation by data aggregation

disease: squamous cell carcinoma (Cell Line Ontology, CLO_0009204)

Genes (404):
A2ML1, ABCB10, ABL2, ABRAXAS2, ACBD3, ACOX2, ACSL4, ADAM20, ADCY6, ADCYAP1R1, ADGB, ADGRD2, ADM, AFAP1L2, AFF2, AGO2, AHI1, AHNAK2, AKAP6, AKT3, ANKDD1A, ANKRD30A, ANKRD30BL, ANPEP, ANXA1,
APEX1, ARMC9, ARSF, ASPA, ASXL1, ATG2B, ATP10A, ATP12A, ATP1A4, ATP2C2, ATRN, AURKC, AVL9, AZGP1, B4GALNT4, BICRA, BLTP1, BRCA2, BRINP2, BTBD2, BTRC, BUB3, CACNA1H, CAD, CADPS2,
CAPN10, CARD11, CASP5, CASP9, CBX7, CD1C, CDA, CDAN1, CDH12, CEBPZ, CENPP, CEP83, CHD5, CHRDL1, CHRNA2, CHTOP, CLIP1, CLUH, CNIH3, CNTNAP5, COL3A1, COL5A1, COL5A3, COL6A6, COL9A2,
CORO2B, CPS1, CR1L, CRAT, CTC1, CTRL, CYP2E1, DCBLD1, DCX, DDHD2, DDI1, DDX47, DENND4C, DGKH, DHTKD1, DICER1, DLX6, DMBT1, DMD, DNAAF10, DNAH11, DNAH3, DNAI1, DNAJC6, DOCK2,
DOK3, DPY19L4, DRP2, DSCAM, DSCAML1, DST, DTNBP1, DUS1L, EAPP, EBPL, EDAR, EPPK1, EVPL, F5, FAM111A, FAM120C, FAM149A, FAM169A, FAT1, FBN3, FBXO10, FBXO25, FBXO32, FBXO48, FES,
FGF2, FHL1, FLNC, FOSL1, FOXO1, FOXS1, FRAT2, FRMPD2, GALNT15, GAPT, GEM, GLP2R, GNPAT, GOLGB1, GOSR1, GPM6A, GPR179, GPR75, GRAMD4, GRIPAP1, GTF2F1, GTF2H3, H2AC6, H2BW1, H4C6,
HABP4, HACD1, HACE1, HERC2, HERC6, HSPA12B, HSPG2, HUWE1, HYDIN, IFIT2, IGFBP3, IGHMBP2, IL16, IL20RA, IL9, ING1, INPPL1, INSR, INTU, INVS, IPO7, IQCN, ITFG2, ITIH2, KCNC3,
KCNS3, KIAA0232, KIAA1671, KIF1A, KIF21A, KIR2DL3, KL, KLHL6, KLHL8, KMT2C, KMT2D, KNG1, KRT37, KRT74, KRTAP4-5, L3MBTL3, LAMA2, LARP7, LETM2, LIMCH1, LOX, LRP1, LRRC17, LRRC30, MAP3K5,
MAPKBP1, MAPT, MCM7, MDN1, MED12L, MED14, MEF2D, MEIS1, MFSD11, MFSD12, MICAL2, MID1, MMAA, MMP7, MOG, MTUS2, MUC15, MUC16, MUC2, MUC4, MXRA5, MYH7B, MYH9, MYO15A, MYO3A,
MYOM3, NAALAD2, NACA, NAV2, NBPF10, NCOA2, NCOA6, NFATC1, NGDN, NIPAL4, NKAIN3, NLRC4, NOVA2, NPHP4, NPNT, NPR2, NR2F2, NRBP1, NSMAF, NSUN2, NSUN6, NTNG1, OPN1SW, OPRD1, OR4F15,
OR51E2, OR52M1, OR5M8, OR6S1, PARP12, PCDH1, PCDH20, PCDHB8, PCDHGA3, PCMT1, PDX1, PEX5, PGGHG, PHACTR1, PHC2, PICALM, PIGW, PITPNB, PKP2, PLA2G4E, PLCB3, PLCG2, PLEKHO1, PLK3, PLK4,
PLP1, PLTP, PLXNC1, PLXND1, PML, PNMA1, POLRMT, POP5, PPP1R13B, PRB2, PRR11, PRRC2C, PSD3, PSMA3, PTK6, PTPRN2, RAB11B, RAB11FIP2, RANBP10, RASGRP4, RASSF4, RBM12B, RBM45, RECQL, RET,
RGS20, RICTOR, RPRD2, RPS6KA2, RSL24D1, RSPH10B2, RYR2, SAMD9, SCN9A, SCNM1, SCNN1D, SCRN1, SEC13, SEMA3B, SEMA5B, SEPTIN9, SEZ6L, SHROOM3, SIN3A, SLAMF6, SLC25A31, SLC34A1, SLC37A3, SLC39A12, SLC3A2,
SLC43A2, SLC4A7, SLC50A1, SLC52A2, SLC6A7, SLF2, SLIT2, SMAD4, SORBS1, SOX5, SPAG16, SPTA1, SPTB, SPTBN4, SRBD1, SRCAP, SRP68, SSX9P, STON2, SULT1A4, SULT1C2, SYNE1, SYP, TAS2R20, TBC1D2B,
TLE6, TLN1, TM9SF4, TMEM18, TMEM53, TMEM82, TMEM86A, TMPRSS15, TMPRSS2, TP53, TREM1, TRERF1, TRIT1, TROAP, TRPV6, TSR1, TSSK3, TTN, TUBB8, UBE4A, UGGT2, UGT2A1, ULK3, UNC13C, UPP1,
UPP2, USH2A, VOPP1, VPS13D, VPS37A, WDFY3, WDHD1, WDR24, WDR53, WDR70, WDR90, WFDC10A, YTHDF1, YY1, ZBTB2, ZCCHC4, ZNF16, ZNF222, ZNF280B, ZNF496, ZNF518A, ZNF616, ZNF638, ZNF687, ZNF724,
ZNF862, ZNF93, ZNF99, ZXDB
